Organism: Homo sapiens
Source: ChEA3 tissue library, fibroblast
Content: genes co-expressed with the factor in samples of this tissue

Co-expressed genes (300):
SLC26A4, DPP6, PPIL6, SLC25A48, RPS3AP46, EMX2, RSRC1, LMO3, CDKL1, LYPD4, AMER3, STK31, RHD, CFAP157, GPLD1, HTATSF1P1, ALG14, MTHFD2P1, C16orf54, ZNF66, CD3G, SFI1, GDPGP1, TRIM72, CELF4,
DLX6, CACNA1A, XKR4, GPR35, LRRC4C, RP11-451G4.2, ZNF414, HIF3A, ZSWIM1, DOK2, POU2F3, SULT1A1, PEAK3, ZNF578, USF1, LGI1, SCUBE1, RP11-503N18.5, MS4A2, TNIP3, MPZL3, RP1-34L19.1, SUZ12P1, BPNT1, DAW1,
U2AF1L4, PGBD4, CNR2, ZNF320, CELF5, CD226, LLNLF-187D8.1, MDGA2, PCDHB1, NIFKP4, SIX3, BTBD7P1, CACNA1E, PDE11A, ZNF268, PIGX, LRRC37A, AC091493.1, CTD-2062F14.2, EFR3B, ZNF333, GCM1, EYA1, SPATA4, PCDH17,
DNASE1, TIPE1, MOGAT3, HMGN1P14, SLITRK4, RAB12, RSKR, FBXL17, LIPH, KCNJ3, IL5RA, GJD2, FFAR2, LANCL3, GPR83, CCNDBP1, KCNMB1, RP11-44M6.3, MARVELD3, STRIP2, RNF122, TNFRSF25, SHROOM1, SERAC1, KLHL30,
ZNG1E, AC083899.1, TTC39C, SPATA17, RP5-994D16.11, TIMM50, SLC29A4, ELAVL3, KCNJ15, AFMID, PER2, ZC2HC1C, FGF12, KXD1, RP11-628J14.1, ZBTB20, TRIM38, PTGIR, MSX1, FMR1, HNF1B, CACNA1D, ITGAX, RBFOX3, MYH7B,
MIA2, ZNF397, BTN3A2, RP11-154D6.2, LTB4R, MIX23, HINT3, DAAM1, KB-1980E6.2, FBXO48, SCYL3, ANKRD13D, FAM76A, AC000367.1, MS4A10, RP11-350G24.2, AC002429.5, BCDIN3D, PRCP, ZNF280B, RAD52, PPM1N, HNRNPA1P54, ZNF652, PTAFR,
SKIDA1, KIAA1210, FOXP2, UBTFL11, HNRNPA1P40, EMP2, CICP27, OPRK1, SCRG1, NPAS3, RRN3P3, MRPS23, ZNF688, ZNF891, ADNP, METTL16, ERBB3, ASGR1, PLD5, RP11-334E6.2, NOG, MMACHC, ZNF285, SRGAP2B, CNKSR2,
DCUN1D3, COMMD4, DNAJB5P1, NEK5, ELAPOR1, H2BC26, FAM184B, ANKS4B, VAMP2, DCP1A, RAB2B, GPATCH2, FCGR2A, SYT12, RHOXF2B, ZNF527, CCDC170, MON1B, RND1, HAUS5, RPSAP48, KHDRBS2, ARID3A, SHOX, CCNC,
RP11-113I24.1, GRM3, BCL10, ZDHHC15, NOVA1, ZYG11A, TOX4, TRIM41, BROX, PCDHGB6, RP11-38O23.4, ICA1L, AC008686.1, AC074141.3, CCR4, SAMD3, HEPACAM, PDZD7, RBM22P2, UBTFL9, CCNL1, ARHGEF26, FOXB1, RP11-93O17.2, USP27X,
DCLRE1C, FGF18, ABC7-42418200C9.1, ABCD4, HOOK2, SAMD12, PCDH9, RGS9, C9orf78, OR7E126P, KLLN, TCEANC, PPIAL4G, CDC42SE2, CAMK2B, FKBP9P1, FILIP1, ITPRIPL1, PPARA, C6orf132, NKX3-1, FAM110D, CTD-2299E8.1, TNFSF13B, VRK3,
EMCN, CRPPA, METTL2A, ZBTB25, MIR9-1HG, FAR2P1, FUT2, TNFRSF13C, PAX6, KIN, EEF1A1P31, ATP8A2, ZNF546, ZNF284, ANKS1B, HDHD3, LILRA5, MEIOC, EFCAB11, RPS6KA6, SLC30A7, STAG2, SLC3A1, MAS1, NUGGC,
MEMO1, GPR85, BTBD9, GPALPP1, RPLP0P2, GNPTAB, FGF8, NOX4, SLC36A2, PPIE, ZNF70, OR8B5P, RP11-111M22.2, NPFFR1, APOOL, GFOD1, GPR157, ZNF200, SLC16A10, SDC3, BCORP1, ACSF3, MIR1915HG, IL1RAPL1, GCNT3

Transcription factor: SP110 (SP110 nuclear body protein)
